Organism: Xenopus tropicalis
Source: Alliance of Genome Resources disease annotations
Evidence codes: IEA electronic annotation

Associated genes (4):
- acvr1 (activin A receptor type 1): implicated via orthology, IEA based on ACVR1 (Hsa)
- anapc2 (anaphase promoting complex subunit 2): marker via orthology, IEA based on ANAPC2 (Hsa)
- col18a1 (collagen type XVIII alpha 1): implicated via orthology, IEA based on COL18A1 (Hsa)
- myrf (myelin regulatory factor): implicated via orthology, IEA based on MYRF (Hsa)

Disease: primary angle-closure glaucoma
An angle-closure glaucoma characterized by closure of the anterior chamber angle by an intrinsic defect such that aqueous outflow is blocked and the intraocular pressure becomes inappropriately elevated leading to optic nerve damage and visual field loss. Primary angle-closure glaucoma has symptom progressive peripheral vision loss, decreased vision, and pain, redness, and headache in acute cases. Primary angle closure glaucoma can be caused by anatomically narrow angle, defects in the trabecular meshwork, and iris abnormalities. Primary angle-closure glaucoma has a strong genetic component.
Identifier: DOID:1405
Synonyms: HEREDITARY GLAUCOMA, PRIMARY CLOSED-ANGLE; PCAG; primary closed-angle glaucoma
Parent terms: is a angle-closure glaucoma
